Set: CRISPLD2
Species: Homo sapiens
Database: Harmonizome dataset Pathway Commons Protein-Protein Interactions
Description: cysteine-rich secretory protein LCCL domain containing 2.  (NCBI Entrez Gene Database, 83716)
Link: http://www.ncbi.nlm.nih.gov/gene/83716
Set type: interacting protein
Association: protein-protein associations from low-throughput or high-throughput protein-protein interaction data
Measurement: association by data aggregation

Genes (164):
ACTB, TUBA4B, RAB14, SKP1, GAPDH, MRPL16, HSP90AA1, GEMIN4, MAG, MDH1, TUBB8, GSTM1, GUK1, ALB, VAMP2, HSPA5, ATP6V1G2, PSMA6, LPCAT2, ATP1A1, OXCT1, HBA2, SQOR, PSMB6, EIF5A,
FBXO2, PCP4, ANGPT2, RRBP1, CKB, PSMB7, RNH1, STXBP1, ASPH, DPYSL2, FAR1, PSMA3, SH3BGRL2, PSMA2, SEC16A, TUBB3, PSMB3, CALM1, MAPRE1, SERPINH1, QDPR, TUBB6, TUBB2A, DDAH1, IQGAP3,
PTPN11, HRNR, PCP4L1, EEF1A1, GDI1, CDIPT, HADHB, DCD, PSMA4, RAB35, DSP, PRDX1, SVOPL, DYNLL1, ITGA11, GPC4, BOLA2, FLNC, DTD1, IQCB1, EXOC4, RAB3C, RAB1A, THBS1, MAP1B,
PGAM1, GDI2, FLG2, LDHAL6A, TUBA1A, TUBB, SMN2, ERC2, BPNT1, RCN2, CEP290, YWHAB, PSMA5, ANKAR, PEA15, GRB10, CAB39, HNRNPF, XPOT, PSMB1, TUBB4B, ENO3, UBE2V1, CKMT1A, PSMB2,
CALB1, FSCN1, LOX, TUBA1C, PGD, CALU, HSPA8, TUBA1B, HADHA, MYH9, TRIM21, PPP3R1, TWF2, CNTNAP2, TPI1, PSMA1, MSR1, ECH1, IGHG1, HSPA9, SYN2, FYCO1, UBE2K, NAP1L1, DRC4,
PEBP1, ANXA2, PSMB5, NEFM, PSMA7, TUBA4A, DNAJA1, LTN1, SGPL1, HIRIP3, UBE3B, NUDT3, GEMIN2, HNRNPA2B1, NUP188, SLC25A3, PRKDC, SLC5A3, EMD, CALCOCO2, GNAI1, ALDOA, DNM1, DSG1, CPLX1,
PAFAH1B1, CKM, HSPB1, MYO1C, FH, PGK1, SPATA24, FLNA, PFDN2, UCHL1, HSPA6, EXOC1, YBX1, ATP5F1A
